# positive regulation of insulin secretion

Organism: Xenopus tropicalis
Source: Gene Ontology annotations
Aspect: biological process
Evidence codes: IBA biological aspect of ancestor; IEA electronic annotation

Any process that activates or increases the frequency, rate or extent of the regulated release of insulin.

Genes annotated directly (3):
- adcy8 (adenylate cyclase 8 (brain)): acts upstream of or within, IEA
- gck (glucokinase (hexokinase 4)): acts upstream of or within, IEA
- LOC101733670: involved in, IBA

Further genes annotated to more specific terms (2):
- gcg (glucagon)
- c2cd2l (C2CD2-like)

Identifier: GO:0032024
Synonyms: up regulation of insulin secretion; up-regulation of insulin secretion; upregulation of insulin secretion
Parent terms: is a positive regulation of protein secretion; is a regulation of insulin secretion; is a positive regulation of peptide hormone secretion
Regulates: positively regulates insulin secretion
Child terms with annotated genes: positive regulation of insulin secretion involved in cellular response to glucose stimulus (2)
